DASH complex
Candida albicans SC5314, Gene Ontology annotations

A large protein complex, containing around 8-10 subunits in yeast, including Duo1p, Dam1p, Dad1p and Ask1p. The complex forms part of the outer kinetochore, associates with microtubules when the kinetochore attaches to the spindle, and plays a role in spindle attachment, chromosome segregation and spindle stability.

Identifier: GO:0042729
Synonyms: condensed nuclear chromosome kinetochore-associated DASH complex; Dam1 complex; DDD complex; Duo1p-Dam1p-Dad1p complex
Parent terms: is a nuclear protein-containing complex; part of outer kinetochore
Aspect: cellular component
Evidence codes: IBA biological aspect of ancestor; IDA direct assay; IEA electronic annotation; ISA sequence alignment

Genes annotated directly (10):
- ASK1 (Ask1p): part of, IEA; ISA PMID:21549601; IBA
- DAD1 (Dad1p): part of, IDA PMID:21549601; ISA PMID:21549601; IBA
- DAD2 (Dad2p): part of, IDA PMID:21549601; ISA PMID:21549601; IBA
- DAD3 (Dad3p): part of, ISA PMID:21549601; IBA
- DAD4 (Dad4p): part of, ISA PMID:21549601; IBA
- DAM1 (Dam1p): part of, IDA PMID:21549601; ISA PMID:21549601; IBA
- DUO1 (Duo1p): part of, ISA PMID:21549601; IEA; IBA
- HSK3 (Hsk3p): part of, ISA PMID:21549601; IBA
- SPC19 (Spc19p): part of, ISA PMID:21549601; IBA
- SPC34 (Spc34p): part of, IEA; ISA PMID:21549601
